Organism: Caenorhabditis elegans
Source: WormEnrichr library GO Biological Process AutoRIF Predicted zscore
Set type: genes predicted for the term from their co-expression with genes already linked to it

Genes (200):
acy-1, acy-3, aex-3, afd-1, agr-1, ajm-1, alg-1, apa-2, apl-1, asd-2, atf-2, atgp-1, attf-4, B0198.3, B0353.1, bam-2, bed-2, bug-1, C02B10.3, C06B8.7, C08G9.2, C11E4.6, C16H3.3, C17H11.6, C35E7.4,
cbp-1, cdh-1, cdh-3, cdh-9, ced-11, ceh-20, ceh-34, ceh-6, chd-7, che-3, chts-1, clc-6, clc-8, crb-1, cutl-28, daf-19, ddr-1, ddr-2, dep-1, dex-1, dgn-1, din-1, dip-2, dlg-1, dpy-21,
dpy-27, dsh-1, dys-1, ebax-1, efn-2, egl-19, egl-30, egl-44, egl-46, eri-12, exc-7, F07C6.4, F10G8.8, F11D5.1, F14B4.1, F20C5.6, F25F8.1, F26F12.3, F33G12.6, F38B6.6, F42C5.9, F43B10.1, F46H5.4, F47G4.4, F52G3.1,
F53B3.5, F54E4.3, F57A8.1, F57G12.1, fln-2, fmi-1, fmil-1, frm-2, frm-3, frm-5.1, ftt-2, gid-2, gldi-7, gogo-1, grdn-1, hbl-1, hlb-1, hmr-1, hst-3.2, hum-4, ifa-3, igcm-1, igcm-3, inx-5, jac-1,
jmjd-3.1, jph-1, K09F5.6, kal-1, klc-2, ldb-1, let-526, lgl-1, lin-17, lin-59, lrch-1, lron-11, ltd-1, madd-2, magi-1, magu-2, magu-4, max-1, mig-10, mig-15, mig-38, miz-1, myrf-2, nab-1, ncam-1,
ncx-3, nep-16, nlr-1, nsy-1, nsy-4, osg-1, pac-1, pha-4, plx-2, pros-1, ptp-1, ptp-3, ptrn-1, R03H10.2, rga-2, rgl-1, rhgf-2, rig-1, rpm-1, rrc-1, rsf-1, sax-3, scd-1, sdn-1, set-19,
shn-1, slo-1, sma-9, smp-1, somi-1, spc-1, sup-12, sup-37, syd-1, syd-2, syd-9, syg-1, syg-2, sym-2, T19C4.1, T28D6.4, tag-278, ten-1, tlp-1, tmc-2, toca-1, tol-1, tsp-17, ttbk-7, ttx-1,
ttyh-1, twf-2, uig-1, unc-112, unc-115, unc-33, unc-44, unc-5, unc-53, unc-6, unc-70, unc-73, unc-83, vab-3, W01C8.5, W03G11.4, W06H8.6, wrk-1, Y64G10A.7, Y67D8C.9, zag-1, zfh-2, zfp-1, ZK287.1, zoo-1

Gene list: regulation of organ morphogenesis (GO:2000027)
